Organism: Homo sapiens
Source: DGIdb

Targets (9):
- VDR (vitamin D receptor): DTC
- CYP2C9 (cytochrome P450 family 2 subfamily C member 9): DTC
- CYP1A2 (cytochrome P450 family 1 subfamily A member 2): DTC
- EHMT2 (euchromatic histone lysine methyltransferase 2): DTC
- CYP2D6 (cytochrome P450 family 2 subfamily D member 6 (gene/pseudogene)): DTC
- ALDH1A1 (aldehyde dehydrogenase 1 family member A1): DTC
- GMNN (geminin DNA replication inhibitor): DTC
- SCN5A (sodium voltage-gated channel alpha subunit 5): TTD
- SCN10A (sodium voltage-gated channel alpha subunit 10): TEND, TdgClinicalTrial

Compound: DYCLONINE
